GO term: diphthine methyl ester synthase activity
Species: Gallus gallus
Database: Gene Ontology annotations
Description: Catalysis of the reaction: 2-[(3S)-amino-3-carboxypropyl]-L-histidyl-[translation elongation factor 2] + 4 S-adenosyl-L-methionine = diphthine methyl ester-[translation elongation factor 2] + 3 H+ + 4 S-adenosyl-L-homocysteine.
Identifier: GO:0141133
Parent terms: is a protein methyltransferase activity; is a S-adenosylmethionine-dependent methyltransferase activity
Aspect: molecular function
Evidence codes: IEA electronic annotation

Genes annotated directly (1):
- DPH5 (diphthamide biosynthesis 5): enables, IEA
